Organism: Mus musculus
Source: miEAA, miRTarBase mature

microRNAs (3):
- mmu-miR-149-5p
- mmu-miR-136-5p
- mmu-miR-3065-5p

microRNA set: Hmg20a
